G protein-coupled enkephalin receptor activity (GO:0038046)
Homo sapiens, miEAA, GO Annotations indirect mature

microRNAs (8):
hsa-miR-4804-5p, hsa-miR-744-5p, hsa-miR-6775-5p, hsa-miR-5090, hsa-miR-184, hsa-miR-1912-3p, hsa-miR-500b-3p, hsa-miR-1295b-5p
